GO term: calcium ion import across plasma membrane
Species: Saccharomyces cerevisiae S288C
Database: Gene Ontology annotations
Description: The directed movement of calcium ions from outside of a cell, across the plasma membrane and into the cytosol.
Identifier: GO:0098703
Synonyms: calcium ion import into cell; calcium ion uptake into cell
Parent terms: is a calcium ion import; is a calcium ion transmembrane import into cytosol; is a inorganic cation import across plasma membrane; is a calcium ion import into cytosol
Aspect: biological process
Evidence codes: IBA biological aspect of ancestor; IEA electronic annotation

Genes annotated directly (3):
- MID1 (Mid1p): involved in, IEA
- CCH1 (calcium channel protein CCH1): involved in, IBA
- YVC1 (Yvc1p): involved in, IBA
